Organism: Homo sapiens
Source: ChEA3 tissue library, colon
Content: genes co-expressed with the factor in samples of this tissue

Co-expressed genes (300):
OTP, POU3F4, DBX2, SLITRK2, NEUROG1, PPP1R17, INA, IGDCC3, HOXB1, NCAN, CFC1, CRABP1, SLIT1, NEUROD4, LRRN1, SPSB4, RHBDL3, DPYSL5, LAMP5, CDH20, GRIA2, CRMP1, RCOR2, CHRNA4, CCDC184,
NNAT, APC2, FAM181A, STMN2, GDAP1L1, CAMKV, CTNND2, DLL3, P2RX3, IGFBPL1, KIF5C, NSG2, ADGRA1, GPC2, SORCS3, TMEM151B, DPYSL4, PRSS3P2, DNER, FNDC5, NHLH1, CNTN2, BSN, PAX6, SALL2,
GNG3, TMEM132B, SYT2, NPPB, PCDH8, DRD2, PLPPR3, NKAIN1, SCRT2, ELAVL3, SEPTIN3, ASTN1, KIF5A, PCBP4, MAP6, SCRT1, CELSR2, MEX3A, EFNB3, NCAM1, NEFL, SEMA5B, HRH3, ST8SIA2, VANGL2,
PHF21B, RFX4, VSTM2L, KIF1A, FABP7, ATP1A3, CELF3, WNT7A, FGFBP3, ELAVL4, DCX, HES3, GREB1, STMN4, ECEL1, SOX3, BTBD17, PIANP, DCC, CRB2, POU3F3, MAP2, TAGLN3, MGAT5B, TMEM196,
LHX5, MYT1, GAP43, TUBB2B, CACNG7, APLP1, CFC1B, SBK1, RGS8, NACAD, HES5, NKAIN4, MSI1, ACTL6B, NEUROG2, FIMP1, RAB6B, ARK2C, C6orf118, SEZ6L2, MAGEL2, FBLL1, TTYH1, ENO2, SNAP25,
PTPRZ1, ELAVL2, SDK2, IGLON5, FAM131B, IRX3, KCNC1, TAFA5, ZBTB12, TLCD3B, NES, SYT4, TRAPPC13P1, PRR36, SV2A, MLLT11, LINGO1, TUBA1A, HILPDA, SLC1A2, CACNG4, RAB3C, SLC6A5, GDF3, SOX1,
MSANTD3-TMEFF1, BEX1, RGMA, CNTFR, SRRM4, ZNF423, LRRC4B, IRX1, PTPN5, RP11-344E13.1, LHX3, SLC32A1, PNMA8A, UNCX, RND2, RP11-216N14.5, ARNT2, POU3F2, NREP, PRSS1, ARHGAP33, MEGF10, RP3-403A15.5, SLC17A6, CERS1,
CDH4, PAK5, IGFBP2, SALL1, ST8SIA3, KLHDC8A, TMSB15A, BRSK1, OLIG3, CADM4, ASIC4, CSPG5, CLDN18, SHISA7, SOX2, MAGED4B, FGF11, WASF3, ADD2, SYT11, EFS, FAM219A, NTN1, LIN28B, MAPK8IP2,
SLC6A8, TMEFF1, NEUROG3, XKR7, TMEM132E, NEFM, STOX2, MACROH2A2, MEIS3, GRIA1, OBSL1, KIF3C, PDZD4, PNMA2, HS6ST1, PLEKHG4B, PKIA, VSTM2B, CENPVL1, RP11-141O19.1, LLGL1, SLITRK1, PPFIA4, CNIH2, NHLH2,
TUBB3, PPM1E, CRTAC1, CELSR3, IRX5, HOXC10, DISP3, UBE2QL1, DLG4, TUBB4A, C14orf132, NELL1, RIMS3, GAL3ST3, ARHGAP36, CDK5R1, MRPL9P1, CRYGC, GPR173, WNT7B, NMNAT2, SLC18A3, CTNNA2, PCDHB2, KRT17,
IGF2BP1, GAREM2, PAX7, KIF21B, CARMIL3, INSM1, PFKFB4, B4GALNT4, REC8, ROBO3, SRGAP3, MARCKSL1, ASPNAT, EBF3, PNMA6A, GRM2, CRYGFP, TENM2, COL26A1, ZMYM3, VXN, BRSK2, FEZ1, GPR50, SCUBE2,
NYAP1, KCNQ2, NUDT11, LRRC55, L1CAM, MAGED4, SALL4, NOVA1, PTPRS, ALDOA, SOX11, CDKN1C, ANKRD13B, NDNF, SNAP91, PRMT8, HIC2, BPIFB1, MTCL3, AC104131.1, MAGED1, FZD2, PALM, RPRM, ZNF536

Transcription factor: DBX1 (developing brain homeobox 1)
